Organism: Rattus norvegicus
Source: Alliance of Genome Resources disease annotations
Evidence codes: IEA electronic annotation

Associated genes (3):
- Cdh1 (cadherin 1): implicated via orthology, IEA based on CDH1 (Hsa)
- Cxcr4 (C-X-C motif chemokine receptor 4): marker via orthology, IEA based on CXCR4 (Hsa)
- Dnmt1 (DNA methyltransferase 1): marker via orthology, IEA based on DNMT1 (Hsa)

Disease: mucoepidermoid carcinoma
A carcinoma that is characterized by the presence of cuboidal mucous cells, goblet-like mucous cells, squamoid cells, cystic changes, and a fibrotic stromal formation.
Identifier: DOID:4531
Synonyms: MEC; mucoepidermoid carcinomas
Parent terms: is a carcinoma; is a Mucoepidermoid Tumor
